Sarcomere
Homo sapiens, Harmonizome dataset COMPARTMENTS Text-mining Protein Localization Evidence Scores 2025

The repeating unit of a myofibril in a muscle cell, composed of an array of overlapping thick and thin filaments between two adjacent Z discs. (Gene Ontology, GO_0030017)

Link: http://amigo.geneontology.org/amigo/term/GO:0030017
Set type: cellular component
Association: protein-cellular component associations from automated text-mining of biomedical literature
Measurement: association by text-mining

Genes (1000):
TNNT2, NPPB, MYH14, CKM, CKMT2, CKMT1B, CKB, MYBPC3, MB, MYH7, MYH6, ACE, MYL2, TPM1, GPT, IL6, FBF1, NPPA, RYR2, NEB, ACTC1, ACTN2, PIK3C2A, MYL3, TTF2,
GATA4, TNNI1, MYBPC2, TCAP, FABP3, KCTD11, GJA1, TNNT1, F3, GDF15, CSRP3, ACE2, RYR1, FLNC, TNNI2, INS, MYOT, CALM3, TNNT3, CST3, AGXT, CALML3, CALML6, MYOD1, CALML5,
CALML4, DMD, TBX5, MEF2C, RBM20, MYL7, NKX2-5, MYOG, LDB3, DNAH8, SCN5A, OBSCN, MYL1, TNF, ACTN3, LGALS3, TTR, TPM2, MYOZ1, MYPN, MYOZ2, IL1B, GAPDH, BAG3, TRIM63,
GPT2, ATP2A2, TMOD1, MYH2, TNNC2, EDN1, CAPN3, FBXO32, ACTA1, TGFB1, CACNA1C, PRKACG, PRKACB, AKT1, JPH2, MYL4, VWF, LMNA, NEBL, MSTN, MYBPC1, MYOM1, TMOD4, FN1, ISL1,
CASQ2, CAV3, MYH4, KCNH2, MYH3, HAND2, VCL, IGF1, MYF5, IL10, HCN4, MYH1, PECAM1, MPO, PAX7, CASP3, NR3C2, ANKRD1, MMEL1, CAPZA1, CTNS, CAPZA2, P2RY12, MYOM2, PKP2,
TMOD3, MYF6, TMOD2, LCN2, LMOD3, PLAT, ADM, TNNI3, LMOD2, PRKAG2, ATP2A1, MYL11, CXCL8, UNC45B, MYL6, BMP4, PPARGC1A, MBNL1, MYOCD, CCL2, TBX20, MYL12B, MYH8, PDLIM3, TRDN,
KCNJ2, KCNQ1, MTOR, POU5F1, IL1A, CD4, CASQ1, TRIM54, SRF, IFNG, MYL9, GOT2, SGCD, PXDNL, MYOM3, BCL2, CD8A, NANOS3, SLC5A2, ANKRD2, MEF2A, ADRB1, MMP9, TPM3, MUTYH,
CRYAB, GJA5, KBTBD13, FHL2, DYSF, PYGB, FLNA, PIK3CG, ERBB2, PVALB, PIK3CA, ACTN1, CAPN1, KLHL40, PIK3CB, MYH7B, CLSTN1, ATP4A, MESP1, PLEC, ERC2, NANOG, ATP12A, TP53, FLNB,
PRKG1, KIT, ENO3, TLN1, VCAM1, PTRH2, SYNPO2, DSG2, MMP2, SOX2, PTPRC, TLN2, ADRB2, SYNM, SLC8A1, PYGM, POSTN, KLHL41, THY1, KDR, SYNPO2L, MYLK2, ITGA2B, IL18, CTNNB1,
GSK3B, SERPINE1, AGTR1, IRX4, TBX18, CSF3, GSN, MYC, DES, CYCS, FGF23, ICAM1, ALPK3, PTX3, ERLN, IL2, HIF1A, MAPK3, CD34, TIMP1, CFL2, PDE5A, CELF1, SMYD1, CD68,
S100B, KLF4, ADIPOQ, SERPINC1, SCIN, CLCN1, MBNL2, TRIM55, UTRN, HSPB7, HSPA4, FPGT-TNNI3K, MYL12A, KNG1, TMPRSS2, CCN2, COL1A1, HAVCR1, TMEM43, SLC2A4, TRIM67, MBNL3, DLC1, DAG1, FGF10,
DTNA, NOL6, MYOZ3, BAX, DMPK, NAT8, PYGL, KCNA3, CDH2, PLG, APOB, NEXN, PDGFRA, GPX3, LMOD1, B2M, FGF8, HSPB8, HSPB1, FGF4, CAPN2, YIPF1, ADAMTS13, CMYA5, PGF,
ENO2, APOA1, STAT3, CDH5, IL33R, INSR, GLS2, GPX5, GPX6, SIRT1, GPX7, GPX8, PPARG, GPX2, SLN, PAPPA, FGF16, PHC3, ILK, ALDH7A1, KCND3, FGF5, MYH11, FGF7, JUN,
JUP, APOE, FGF6, RBM24, FGF17, PAX3, APLN, MYO18B, LEP, FGF9, SGCA, FGF18, BMP10, CXXC1, FGF3, PPARA, FGF22, IGFBP7, S100A1, DNTT, GATA6, COL3A1, ENG, FGF20, FOXO3,
PRKD1, CACNA1S, XIRP1, ITGB1BP2, ACTA2, RHOA, H3-3B, ANK2, HSPB2, FKBP1B, H3-4, H3C7, H3C13, H3-5, H3-7, COL1A2, CD274, TLR4, HSPB6, ACTG1, GCG, PLA2G7, NFKB1, FOXO1, TRIM26,
OBSL1, ASPH, SRC, TPM4, KCNA5, PITX2, MYH13, CAGE1, MFN2, HSPB3, LAMP2, IL4, EGF, CTLA4, MEF2D, EGFR, NRG1, KCNE1, PLN, IL33, CAMK2D, GFAP, SELE, SYNC, SGCG,
HDAC4, GPKOW, HSP90AA1, MYLK3, ANKRD23, LGALS4, DNAJB6, PCSK9, SORBS2, ITGB1, HSP90AB1, IL7, SMARCD3, CCL3, TAGLN, CXCL12, HMOX1, ANK1, PDLIM5, TBX3, PKM, CYBB, TIMP2, RPS6KB1, BIN1,
BECN1, CALD1, PALLD, SMAD2, SPEG, DPP4, THBD, HEY2, FGF13, PDCD1, CTSS, NCAM1, CAPZB, XDH, QDPR, SMAD3, PF4, MYL6B, CTF1, MTM1, PRKCA, PDK4, LAPTM4A, HDAC9, CD36,
VASP, AKAP6, GLB1, TCF21, JPH1, ENTPD2, MCU, AGRN, PIK3C3, TRIM32, ANGPT2, CD40LG, CYP3A4, MYMK, TPI1, RYR3, CDH17, STAC3, NANOS1, BNIP3, ANXA5, CSF2, MYLK, SDF4, CA3,
SQSTM1, LOX, PRTN3, PGAM2, NPPC, LAMA2, TNFRSF11A, XIRP2, SCARB1, CTRB1, TMSB4X, POMC, ACTN4, PRKD3, DSC3, PNMA3, SOX17, DKK1, CTRB2, CAMK2G, WT1, NLRP3, SCARB2, LIMS1, HMGCR,
CD44, APLNR, LIF, MYBPH, CTSL, CXCR4, TRIM72, FNDC5, NES, EMD, STUB1, CNN1, ITGAM, JAK2, SRXN1, MUSK, ESR1, SYNE1, BMP2, HES3, PFN1, FST, CEACAM5, PDGFRB, LRRC39,
CASP9, PDLIM1, PXDN, IGF2, NFATC4, IFNA1, SHOX2, IL1RN, CCND1, HSPG2, FABP1, NOX4, DNM1L, SMYD2, ITGA7, GJD3, GRK2, CYP2C19, SRL, SELENON, PDE4A, HMGB1, TGFB3, FBN1, MAP2K1,
RCAN1, CTNNA3, PTGS2, KCND2, AURKB, ZYX, AKAP1, CELF4, ZFPM2, ITPR1, CEBPD, NFE2L2, ANGPT1, PFN3, STIM1, ERBB4, CAMK4, ITPR3, ESRRG, TFAM, SAA2, CAV1, PTEN, PDE3A, CD19,
MAP1LC3B, COL6A1, CASP1, PFN4, FOS, KCNJ3, MFN1, KCNE2, KCNIP2, SCN4A, VDAC1, OLR1, CCR2, FUT4, UCP3, HSPA8, ATG5, MYL5, NT5E, RIPK2, PARVA, LIN28A, MAPK14, SSPN, VTN,
MMP1, MYH10, GLP1R, PDE4D, FLT1, TNFRSF11B, CNBP, SIRT3, SMN1, S100G, FXYD1, RETN, CELF2, CCL5, GATA5, IFNA2, SDC1, RAPGEF3, CREB1, COX4I1, SOD2, PRL, TEK, NOTCH1, OXCT1,
CTSB, FKTN, FKRP, RAPGEF4, FHOD1, LRRC10, PPARD, MMP3, SERPINA1, CDC42, SPTAN1, CTRL, ADRB3, TG, TOP2B, BGLAP, FURIN, ESRRA, NFATC1, APP, POTEF, IRS1, TLR2, MIXL1, CACNA1D,
ATG7, FIP1L1, FCGR3B, PPARGC1B, BGN, LOC124905743, IL13, MYLK4, MAPT, NBR1, SLCO6A1, SGCB, CCND2, MMP8, CD38, F7, C3, HPRT1, TAC1, RETNLB, SOD1, MAPK1, BCL2L1, ALPL, CPT1B,
WNT3A, SMN2, SOX6, EDNRA, FABP4, LUM, IL5, GNAQ, ACVR2B, LPA, IGF1R, PPIF, ACHE, NEFL, PCNA, BDNF, LDHA, HSPA5, FIS1, CCL4, PTK2, NPR1, HOPX, TGFB2, CHRNA1,
ARRB2, ALDH1A2, ABCC9, PTPN11, IFNB1, KL, OGA, NFATC3, MCAT, CS, SYNE2, IGFN1, SIRPA, SVIL, CALM2, DCN, AHSG, C1S, MEIS1, TEAD1, SNTA1, MYBPHL, AGER, ACTG2, NR2F2,
CACNB2, BCHE, ARRB1, CHRNG, HDAC5, RAPSN, CXCL1, PPP2R5A, MAPK12, IL2RA, IL6R, CDKN2A, COL6A2, IL15, ABL1, MRTFA, CALR, SMPX, YAP1, MAF, S100A4, TGFBR1, TIMP4, PPIG, CACNA2D1,
PF4V1, AGTR2, KLF15, THBS1, TBL1X, CDPF1, RBFOX1, FBXL22, JPH3, GSR, JPH4, WNT11, THBS4, PGK1, CACNA1G, ALPG, CTSD, ACADVL, PPP1R12B, OXT, CACNB1, KCNA4, HSPA1B, PPP1R12C, KCNJ5,
SCN1B, DICER1, TRPC6, AKAP9, KY, TNFRSF1A, SPARC, LOC112694756, MAPK11, GHRL, FOXA2, ESM1, MAPK7, DDR2, ABLIM1, CALM1, OCM, AKAP7, DNM2, SMAD4, CEL, TBX2, BRAF, ANO5, PGM1,
IDH2, FGF21, TOMM20, COL6A3, IFNA16, PINK1, SNCA, IFNA14, MYH9, IFNA6, MTHFR, CXCL9, IFNA5, IFNA21, RLN2, IFNA10, ULK1, CD163, VIM, SLC2A1, HDAC1, IFNA8, IFNA13, CASP8, IFNA7,
GDF11, AKAP13, IFNA17, MAPK8, PAX6, TNFSF12, EGR1, NR3C1, IFNA4, LALBA, PROM1, FGF1, FKBP1A, HADHA, CALR3, ANK3, ALPP, TAGLN2, ACO2, MYD88, SCN4B, CHI3L1, SDHA, HAMP, HAND1,
NDUFAF3, PPP6R3, PDE1C, ADCY6, AMPD1, DUX4, CCL7, FXN, STAT1, TARDBP, EEF2, EIF3F, SDHC, MTMR1, CAVIN4, UCP2, CA2, FZR1, MMP12, TBX6, CCM2, KCNJ12, CPT1C, MGAM, PFKM,
SHH, KCNJ11, HRC, RBFOX2, PDE4DIP, BSG, TRPC3, KEAP1, CCNA2, APOH, LPL, FBL, TRAT1, NODAL, JAG1, ALK, SIX1, MUC1, CCNL2, SST, AHNAK, CPT2, ACADM, ELANE, TFRC,
WNT5A, UNC45A, APELA, DUOX1, CBR3, OGN, SOX9, AKAP5, NMRK2, VCP, MYH15, FOXP3, S100A6, NPRL3, THBS2, PCNX4, EEF1A2, FERMT2, SLC9A1, MAPK13, RUNX1, ERVW-1, RGS2, LMCD1, MRC1,
NRF1, SCN10A, H2BC21, NPRL2, IDH1, F2R, IGFBP5, CASR, SUCO, F8, COPS3, SYPL2, FSTL3, NANOS2, PARVB, CALB1, WASL, CMA1, ITGB3, MESP2, CACNA1H, CDK1, ADAM17, TRIM21, NGF,
PAEP, FGFR1, HAO1, EIF4EBP1, PARP1, CD63, COX6A2, ANXA8L1, PPP3CB, PCSK5, FSCN1, SLC25A4, EP300, TJP1, SCARA5, CSRP2, CHRND, PLEK, SLC36A3, RBP4, PML, CHGA, KCNJ8, CDK4, RUNX2,
FRG1, LASP1, PCM1, ATP1A2, CCNB1, NTRK1, METAP1, NFKBIA, MDM2, BMPR2, LOC107987479, COL4A1, SERPING1, A2M, PLEK2, NOG, ADPRHL1, DUOX2, DAAM1, TAGLN3, COL5A1, PPP1CB, BMAL1, VEGFB, SOX1
